Organism: Homo sapiens
Source: Harmonizome dataset HMDB Metabolites of Enzymes
Set type: metabolite
Association: protein-metabolite associations by manual literature curation
Measurement: association by literature curation

Genes (34):
MOGAT2 MOGAT1 DGAT2 SLC27A1 APOB LIPF DGAT1 PNPLA4 APOA4 CEL CPT1A APOE PLB1 PNLIP LIPC P4HB LPL APOA1 LIPG CPT1B MTTP CD36 PNPLA3 CETP LIPE
CPT2 PNLIPRP2 APOA5 MGLL PNLIPRP1 CES1 APOC3 LIPA MOGAT3

Gene list: TG(14:1(9Z)/20:3(5Z,8Z,11Z)/24:1(15Z))
Link: http://www.hmdb.ca/metabolites/HMDB48007
